PFOCR Pathways 2023
Organism: Homo sapiens
Source: Enrichr
Each entry lists genes read from a pathway figure of a published paper.

PMC4669099 F3: LYN, BCR, CD79B, CD79A, SYK, BTK, BLNK
PMC4669103 F4: TLR2, MYD88, CD4, IRF3, IRAK4, FYN, TLR4
PMC4669899 F2: RHEB, PTEN, TSC2, TSC1, PDK1
PMC4671321 F5: GAB1, LIF, LIFR, NANOG, GRB2, DKK1
PMC3936289 F4: IRS1, MYC, TSC2, GRB2, RICTOR, PDK1, MTOR
PMC4671345 F3: GSK3B, STAT3, LIF, LIFR, GRB2, HK2, SOD2
PMC4671844 F1: MLH1, APC, MSH6, BRAF, KRAS, MSH2, PMS2
PMC4671844 F2: NRAS, BRAF, KRAS, GRB2, MTOR, EGFR
PMC4672393 F1: CR1, C4B, C5, FH, TCN1, C4A, FLNB, C3
PMC4673168 F5: NRAS, KIT, GNA11, NF1, BRAF, GRB2, AREG, MTOR
PMC4673177 F8: CLDN5, PIGF, VWF, CDH2, SNAI1
PMC4673677 F3: SPARC, MMP2, IGFBP4, ANGPTL4, MET, VCAM1
PMC6704288 F5: IRS1, PTEN, MTOR, ROR1, EGFR
PMC4674888 F9: GSK3B, DAB2, APC, TCF4, RBX1-PS, RBX1, SKP2
PMC5727901 F1: CDK6, CDK4, CDK2, CDK1, MTOR
PMC4676710 F3: ESRRA, PSMC3, STXBP3, SRSF2, TRIM2, TP53, NES, NFYA
PMC4676894 F5: IL10, IL6, STAT1, IFNG, JAK1, JAK2
PMC6549020 F1: STAT1, TBK1, STAT2, TAFAZZIN, IRF3, IRF9, ACVR1C, FOXP3
PMC4409285 F1: ACE, TG, ACAT3, APOB, ACAT2
PMC7427806 F4: CD4, TET2, MTOR, ICOS, FOXO1
PMC7339185 F12: PYGO2, NEK2, NANOG, EGFR, CD24, CXCL16, CD44
PMC4678629 F2: MAVS, STAT1, STAT2, IRF3, IRF9, TYK2, TLR3
PMC4679438 F2: RASGRP1, CD1D1, RHEB, TSC2, TSC1, FYN, PDK1, CD1D
PMC4680864 F3: LDHB, SFN, MTOR, PGD, SOD1, HK2, OGDH, PFKP
PMC4681406 F7: SMAD5, SMAD1, ADIPOR1, MMP9, APPL1, MSC
PMC4681408 F6: RELA, MAPKAPK2, RPS6, HMGB1, CD14, TLR4
PMC4681826 F1: CRKL, BAD, GAB2, CRK, GRB2, CBL, MDM2
PMC4682189 F2: ALAD, POR, UROD, UROS, CPOX, PPOX
PMC4682238 F1: CCND1, SLIT2, DKK1, MTOR, SRGAP1, ROBO1
PMC4682245 F5: ATF2, JUND, MAX, MEF2C, FLNA, ELK1
PMC4682803 F1: LARP1, MLST8, PDCD4, DEPTOR, MTOR
PMC4683091 F2: CDX2, NF2, AMOT, RBPJ, TEAD4
PMC4684384 F5: MYD88, TIRAP, CD14, PDK1, MAPK14
PMC4684418 F1: USP15, USP8, PINK1, BAG4, HSPA1L, SIAH3, USP30
PMC4684888 F1: INSR, IGFBP1, IGF1, TYR, SHBG
PMC4685484 F5: MYD88, IRF3, IFNG, TIRAP, HMGB1, IRAK4, TLR4
PMC4685734 F5: LRP1, MEGF10, RAC1, RAC2, VAV1
PMC4687703 F2: ESM1, RASA1, FAS, PAK4, SIRT1, NTN4
PMC4688896 F1: EIF4B, RHEB, TSC2, TSC1, PDK1, MTOR, PDK2
PMC4689162 F1: UVRAG, TRAF6, USP13, HMGB1, TAB2, AMBRA1, TAB1, VMP1
